Disease: retinitis pigmentosa 20
Species: Caenorhabditis elegans
Database: Alliance of Genome Resources disease annotations
Description: A retinitis pigmentosa that has material basis in mutation in the RPE65 gene on chromosome 1p31.
Identifier: DOID:0110353
Synonyms: RP20
Parent terms: is a autosomal recessive disease; is a retinitis pigmentosa
Evidence codes: IEA electronic annotation

Associated genes (2):
- bcmo-2 (Beta,beta-carotene 9',10'-oxygenase): implicated via orthology, IEA based on RPE65 (Hsa), Rpe65 (Mmu)
- bcmo-1 (Beta,beta-carotene 9',10'-oxygenase): implicated via orthology, IEA based on RPE65 (Hsa)
